# proximal/distal axis specification

Organism: Homo sapiens
Source: Gene Ontology annotations
Aspect: biological process
Evidence codes: IEA electronic annotation; ISS sequence or structural similarity

The establishment, maintenance and elaboration of the proximal/distal axis. The proximal/distal axis is defined by a line that runs from main body (proximal end) of an organism outward (distal end).

Genes annotated directly (1):
- SIX3 (SIX homeobox 3): involved in, ISS; IEA

Identifier: GO:0009946
Synonyms: proximodistal axis specification
Parent terms: is a axis specification; part of proximal/distal pattern formation
